# brain-derived neurotrophic factor receptor activity

Organism: Homo sapiens
Source: Gene Ontology annotations
Aspect: molecular function
Evidence codes: IBA biological aspect of ancestor; IEA electronic annotation; IMP mutant phenotype

Combining with a brain-derived neurotrophic factor and transmitting the signal across the plasma membrane to initiate a change in cell activity.

Genes annotated directly (1):
- NTRK2 (neurotrophic receptor tyrosine kinase 2): enables, IMP PMID:15494731; IBA; IEA

Identifier: GO:0060175
Synonyms: BDNF-activated receptor activity; brain-derived neurotrophic factor-activated receptor activity
Parent terms: is a transmembrane receptor protein tyrosine kinase activity; is a neurotrophin receptor activity
